Transcription factor: ATF6 (activating transcription factor 6)
Species: Homo sapiens
Database: ChEA3 tissue library, innate immunity
Content: genes co-expressed with the factor in samples of this tissue

Co-expressed genes (300):
AP3B1 CARD6 ANO6 IQGAP1 CHUK ZDHHC5 PIK3AP1 WASHC4 EFCAB14 ARSB TLR4 RNF13 TLR1 BMP2K TMED5 DSE SLC25A24 SEC23B GNS NCKAP1L DHX8 GORAB BLTP3A M6PR PRKAA1
CD53 DOCK2 FAM91A1 MR1 MORC3 NUP98 ISY1-RAB43 TRIP12 NCOA4 ITPR2 CDC42SE1 PHACTR2 SKAP2 MAGT1 TFEC SGMS1 FBXO28 SGK3 PSEN1 DPYD SEC23IP HIPK3 PTPRC GSAP EFR3A
SPPL2A IFNGR1 EMILIN2 BACH1 DSC2 GLUL VPS37A ELF1 COPB1 SLC26A2 DOCK4 NRBF2 PTPRJ AKAP10 PLEKHB2 FMN1 LEPROT CD84 MCTP1 DMXL2 LYN TM9SF2 HFE SH3BGRL FRMD4B
ADIPOR1 TMEM127 CYFIP1 SMG8 C6orf120 RPS6KA3 RP2 ABCA1 RGL1 VPS26C EXOC1 NPTN IFNAR1 SMCR8 TBK1 ZEB2 HIF1A CYBB AREL1 RIC1 CERS2 FBXO38 GASK1B NAT1 PLEKHA2
SLC9A9 TMBIM1 MFSD1 PLXNC1 PPP1R3D AGFG1 DNAJC3 IQGAP2 CCR1 MAP3K5 OSTM1 SEC24D ATG7 RNFT1 CAPZA1 ACSL4 GRB2 USP15 RASSF3 MTMR6 NPL DUSP3 HNMT MILR1 HBP1
CD163 HSD17B11 ARHGEF11 SLC8A1 SLC71A2 PTER FKBP15 VMP1 TLN1 MGAT4A MITF FCHO2 SLC11A2 AMD1 CAPZA2 ARPC5 SLC35B3 PDLIM5 MOB1A PLA2G7 PDCD10 CAST CD46 NFE2L2 MTRF1L
TBC1D23 ARRB1 ABI1 MLH1 SRFBP1 SDCBP TGOLN2 LGALS8 ATP13A3 ACTR3 SELENOF TNS3 SUSD6 SLC39A1 ZFYVE26 ASAH1 PRDM4 SIRPA SAMHD1 ATG4A C3AR1 ZNF267 MGAT2 TLDC2 AHR
STOM SLC38A9 FRRS1 TRPC4AP IFNAR2 MAP3K3 IL10RB NEK7 VPS54 DHX29 RFFL CRYBG1 PHAF1 RNF6 TGFBR2 DCPH1 CTBS NOTCH2 OSBPL11 TLR2 DMXL1 CTSS NDST2 TMEM164 EHD4
MAP3K1 SRGN RNF111 RP11-111K18.1 CPT2 ODR4 RBM47 ANXA5 WASHC5 TRAPPC10 ERAP1 NSUN3 PATL1 ZNF805 CAB39 DICER1 SLC7A7 HCK PPP2R5A INO80 TRPS1 MARCHF1 EML4 MS4A7 TMX2P1
ST3GAL1 KHNYN DNAJC13 NCEH1 EVI2A EXOC8 WAPL ZBTB22 USO1 TMEM165 USP25 ANXA7 MKNK1 ATP6V1B2 MSN GNPTAB IL13RA1 ADPGK VPS11 BLTP3B FYB1 NLRC4 FMO4 ARHGAP18 RAB5C
FGD6 SCYL2 ALPK1 ABHD3 DYNLT3 WDR37 PAPSS2 RP11-611O2.3 CHST15 LPXN HTATSF1P2 ZDHHC20 TLR8 ZNF319 TRAPPC8 ARFGEF2 SDHD CD164 SMPDL3A UBE3C VAMP7 SLFN11 CR1 VTI1A ABRAXAS2
PLPBP TBC1D1 FPGT PARP4 MYO7A PCTP SCPEP1 CHST11 TANK DAPK1 BCAP29 TMEM50A DISC1 RASA2 SHLD2 CD68 ZNF845 RHBDF2 XRN2 CYRIB TRAPPC11 YIPF1 CHM ACAP2 SEC22B
